Organism: Homo sapiens
Source: Rat Genome Database disease ontology annotations
Evidence codes: IAGP association of genotype and phenotype

Genes annotated directly (1):
- LAMA5 (laminin subunit alpha 5): IAGP from ClinVar PMID:24130771

Disease: LAMA5-RELATED MULTISYSTEMIC SYNDROME
This disease is a rare genetic systemic or rheumatologic disease characterized by infantile onset of skin anomalies (such as delayed wound healing with atrophic scars and mild alopecia with dry and brittle hair), retinal rod degeneration with night blindness, degenerative myopathy with muscle weakness, myalgia, and cramps, osteoarthritis, joint laxity, prolapse of internal organs, floating kidney syndrome, malabsorption syndrome, and hypothyroidism. The phenotype has been reported to be more severe in women than in men.
Identifier: DOID:9009266
Parent terms: is a autosomal dominant disease; is a syndrome
